carbohydrate catabolic process
Candidozyma auris, Gene Ontology annotations

The chemical reactions and pathways resulting in the breakdown of carbohydrates, any of a group of organic compounds based of the general formula Cx(H2O)y.

Identifier: GO:0016052
Synonyms: carbohydrate breakdown; carbohydrate catabolism; carbohydrate degradation; catabolic carbohydrate metabolic process; catabolic carbohydrate metabolism
Parent terms: is a carbohydrate metabolic process; is a catabolic process
Child terms with annotated genes: glycolytic process (15); oligosaccharide catabolic process (3); monosaccharide catabolic process (2)
Aspect: biological process
Evidence codes: IEA electronic annotation

Genes annotated directly (2):
- B9J08_002188: acts upstream of or within, IEA
- B9J08_003852: acts upstream of or within, IEA

Further genes annotated to more specific terms (18):
B9J08_001875, B9J08_002350, B9J08_003371, B9J08_003632, B9J08_003728, B9J08_004015, B9J08_004534, CJI97_000275, CJI97_000696, CJI97_000809, CJI97_002521, CJI97_003446, CJI97_003705, CJI97_003857, CJI97_004371, CJI97_004438, CJI97_005012, CJI97_005321
